LIAROZOLE
Homo sapiens, Probes & Drugs

Targets (9):
- CYP19A1 (cytochrome P450 family 19 subfamily A member 1): inhibitor; biochemical pActivity 7.82
- CYP2D6 (cytochrome P450 family 2 subfamily D member 6 (gene/pseudogene)): biochemical pActivity 5.32
- CYP26A1 (cytochrome P450 family 26 subfamily A member 1): inhibitor; biochemical pActivity 5.7; cellular pActivity 5.72
- PF3D7_1133400: biochemical pActivity 4.54
- CYP2C9 (cytochrome P450 family 2 subfamily C member 9): biochemical pActivity 5.79
- CYP3A4 (cytochrome P450 family 3 subfamily A member 4): biochemical pActivity 5.58
- CYP26B1 (cytochrome P450 family 26 subfamily B member 1): biochemical pActivity 7.75; cellular pActivity 7.75
- CYP24A1 (cytochrome P450 family 24 subfamily A member 1): biochemical pActivity 8.64
- CYP2C8 (cytochrome P450 family 2 subfamily C member 8): biochemical pActivity 6.32
